QSOX2 (Homo sapiens): relations recorded in curated interaction databases

QSOX2 interacts with AKAP1 (BioGRID) [PMID 34079125]; ATG2A (IntAct) [PMID 31412244]; BRD1 (BioGRID) [PMID 31753913]; C2CD5 (IntAct/BioGRID) [PMID 26496610]; CALR3 (BioGRID) [PMID 34079125]; CALU (BioGRID) [PMID 34079125]; CD1B (BioGRID) [PMID 26186194, 33961781]; CEP44 (IntAct/BioGRID) [PMID 26496610]; CEPT1 (IntAct/BioGRID) [PMID 26496610]; CFC1 (BioGRID) [PMID 33961781]; CFTR (IntAct) [PMID 26618866]; CLDND1 (BioGRID) [PMID 33961781]; CLPP (BioGRID) [PMID 32628020]; CPVL (BioGRID) [PMID 26186194, 33961781]; DPP4 (BioGRID) [PMID 34709727]; DUSP12 (BioGRID) [PMID 28675297]; EGFR (BioGRID) [PMID 35384245]; FBXO30 (IntAct/BioGRID) [PMID 26496610]; GINM1 (BioGRID) [PMID 26186194]; GPR182 (BioGRID) [PMID 33961781]; HLA-DPA1 (IntAct/BioGRID) [PMID 26186194, 28514442, 33961781]; HSCB (IntAct/BioGRID) [PMID 28380382]; IGF1R (IntAct/BioGRID) [PMID 35384245]; ILF3 (BioGRID) [PMID 22939629]; IMPACT (IntAct/BioGRID) [PMID 26496610].
QSOX2 interacts with INSR (IntAct/BioGRID) [PMID 35384245]; ISG15 (IntAct) [PMID 26259872]; LINC00839 (BioGRID) [PMID 30631154]; LMBR1L (BioGRID) [PMID 31073040]; LRRC59 (BioGRID) [PMID 34079125]; LYPD3 (BioGRID) [PMID 26186194]; MAD2L2 (BioGRID) [PMID 30022168]; MDH2 (BioGRID) [PMID 26344197]; MMS19 (BioGRID) [PMID 22678362]; NAP1L1 (IntAct/BioGRID) [PMID 26496610]; NBEAL2 (IntAct/BioGRID) [PMID 26496610]; NTRK3 (IntAct/BioGRID) [PMID 35384245]; ORC3 (IntAct/BioGRID) [PMID 26496610]; PACC1 (BioGRID) [PMID 33961781]; PAN2 (BioGRID) [PMID 23398456]; PDGFRA (BioGRID) [PMID 33961781]; PDGFRB (IntAct/BioGRID) [PMID 35384245]; PICK1 (IntAct/BioGRID) [PMID 26186194, 28514442, 33961781]; PLD3 (BioGRID) [PMID 35007762]; PLD4 (BioGRID) [PMID 35007762]; POMK (IntAct/BioGRID) [PMID 32707033]; PRKN (BioGRID) [PMID 35509820]; PSMD9 (BioGRID) [PMID 35271311]; PTPRO (BioGRID) [PMID 28675297]; RNF4 (BioGRID) [PMID 29180619].
QSOX2 interacts with SAAL1 (BioGRID) [PMID 33961781]; SLC25A3 (BioGRID) [PMID 22939629]; SMARCB1 (IntAct/BioGRID) [PMID 26496610]; SPPL2B (BioGRID) [PMID 33961781]; TBC1D22A (BioGRID) [PMID 26186194]; TGOLN2 (BioGRID) [PMID 35696571]; TMEM106B (BioGRID) [PMID 33545068]; TMEM41B (BioGRID) [PMID 30352685]; TMEM59 (BioGRID) [PMID 33961781]; TMPRSS11B (BioGRID) [PMID 34709727]; TMPRSS2 (BioGRID) [PMID 34709727]; TMPRSS4 (BioGRID) [PMID 34709727]; TRIM25 (BioGRID) [PMID 29117863]; TRIM67 (BioGRID) [PMID 36215168]; TSPAN15 (BioGRID) [PMID 33961781]; TTC1 (IntAct/BioGRID) [PMID 26496610]; TUT7 (IntAct/BioGRID) [PMID 26496610]; TYRO3 (IntAct/BioGRID) [PMID 35384245]; VIRMA (BioGRID) [PMID 29507755]; XRN1 (IntAct/BioGRID) [PMID 26496610]; ZRANB1 (BioGRID) [PMID 35944360].